Organism: Mus musculus
Source: Mouse Genome Informatics, Mammalian Phenotype annotations of single-gene genotypes

Genes whose perturbation gives this phenotype (3):
- Nlrp1a (NLR family, pyrin domain containing 1A): Nlrp1a<Neut1>/Nlrp1a<+> PMID:23219391; Nlrp1a<Neut1>/Nlrp1a<Neut1> PMID:23219391
- Nlrp3 (NLR family, pyrin domain containing 3): Nlrp3<tm3.1Hhf>/Nlrp3<+> PMID:22558291
- Sytl1 (synaptotagmin-like 1): Sytl1<tm1a(KOMP)Wtsi>/Sytl1<tm1a(KOMP)Wtsi> PMID:24652767

Phenotype: meningitis
local accumulation of fluid, plasma proteins, and leukocytes in the protective membranes (meninges) covering the brain and spinal cord, commonly caused by a bacterial or viral infection
Identifier: MP:0031110
Synonyms: inflammation of the meninges; meningeal inflammation
Parent terms: is a CNS inflammation
